# chitin synthase activity

Organism: Saccharomyces cerevisiae S288C
Source: Gene Ontology annotations
Aspect: molecular function
Evidence codes: IBA biological aspect of ancestor; IDA direct assay; IEA electronic annotation; IMP mutant phenotype; RCA reviewed computational analysis

Catalysis of the reaction: UDP-N-acetyl-D-glucosamine + [->4)-N-acetyl-beta-D-glucosaminyl-(1-](n) = UDP + [->4)-N-acetyl-beta-D-glucosaminyl-(1-](n+1).

Genes annotated directly (3):
- CHS2 (chitin synthase CHS2): enables, IDA PMID:9990311; IEA; IBA; RCA (part of chitin biosynthetic process; occurs in cytosol; has input chitin; has input UDP-N-acetyl-alpha-D-glucosamine(2-); has output chitin)
- CHS3 (chitin synthase CHS3): enables, IMP PMID:9760183; IEA; IBA; RCA (part of chitin biosynthetic process; occurs in cytosol; has input chitin; has input UDP-N-acetyl-alpha-D-glucosamine(2-); has output chitin)
- CHS1 (chitin synthase CHS1): enables, IDA PMID:7952171; IEA; IBA; RCA (part of chitin biosynthetic process; occurs in cytosol; has input chitin; has input UDP-N-acetyl-alpha-D-glucosamine(2-); has output chitin)

Identifier: GO:0004100
Parent terms: is a acetylglucosaminyltransferase activity
